spinocerebellar ataxia 23
Homo sapiens, Rat Genome Database disease ontology annotations

An autosomal dominnant cerebellar ataxia that is characterized by slowly progressive ataxia, dysarthria, slow saccades and hyperreflexia, has material basis in mutation in the PDYN gene.

Identifier: DOID:0050973
Synonyms: PDYN-RELATED CONDITION; SCA23; spinocerebellar ataxia type 23
Parent terms: is a autosomal dominant cerebellar ataxia
Evidence codes: EXP inferred from experiment; IAGP association of genotype and phenotype

Genes annotated directly (1):
- PDYN (prodynorphin): EXP from CTD; IAGP from OMIM
